prominent cheeks
Mus musculus, Mouse Genome Informatics, Mammalian Phenotype annotations of single-gene genotypes

increased prominence or roundness of the soft tissues between the zygomata and the mandible

Identifier: MP:0030247
Synonyms: pronounced cheeks
Parent terms: is a abnormal cheek morphology

Genes whose perturbation gives this phenotype (1):
- Ednra (endothelin receptor type A): Ednra<m1Mhda>/Ednra<m1Mhda> PMID:27671791
